# NEUROG3 (neurogenin 3)

Organism: Homo sapiens
Source: ChEA3, GTEx co-expression library
Content: the 300 genes whose expression follows the factor's most closely across GTEx samples

Co-expressed genes (300):
CACNG8, NPTXR, LINC02070, NRIP3, NEUROD6, CNIH2, CABP7, BBLN, B3GAT2, SHISA6, EPHA5, LINC02192, NSMF, BHLHE22, SLC24A3, PCDH20, PRKCG, FEZF2, SCN3B, LY6H, CPNE4, GRIA1, SLC17A7, KCNN1, MAS1,
CARMIL2, VXN, ST6GALNAC5, HRK, KCNJ6, NELL2, CPNE6, NOS1AP, TAFA1, FIBCD1, CAMK2A, ICAM5, DGKZ, KCNG2, PEX26, ENC1, CTXND1, APC, CHST5, CDX1, PAX4, USH1C, ENTREP2, VIL1, BCAS4,
LINC01648, LGALS4, CA7, SIPA1L3, SUSD4, PPP1R14D, FGF13, MUC2, CDX2, PRXL2B, RAB6D, ATOH1, CLCA1, TRAF3, RTP5, PCDH8, EPHB2, GUCY2C, WASF1, CDH17, CHCHD6, ANKRD40CL, RETNLB, INHBA-AS1, PGBD5,
SEMA6B, ATP1B1, SPHK2, BTBD3, PHGR1, KLHL2, MISP, SLC25A22, LINGO1, HOXB9, GRM7, C1QTNF9B, SMPD3, GPA33, LRRC75A, B3GAT1, PRKCA, BCL2L15, URAD, EPS8L3, MMP17, CREG2, HHIP, LRRC19, NETO1,
ACSL5, CDC42SE2, KRT20, PRKCE, TPD52, ISX, BAIAP2L2, NPY2R, CLRN3, STUM, HTR3E, ST6GALNAC1, HHIP-AS1, UGT1A10, ABHD12, MYO7B, LINC02313, NCS1, TSPAN8, CFL1, RXFP4, ZDHHC22, PLS1, PYY, DQX1,
SLC51B, KCNAB2, BRI3BP, TUBAL3, MYO1A, UHMK1, MLLT3, DGKQ, MAP2K1, SPIB, NHERF4, LYNX1, ADAP1, HEPACAM2, ADRA1D, UGT2B17, ZG16, HS3ST4, DCDC1, LINC02389, MUC13, BPNT1, EPCAM, PRR15, AGR3,
FABP2, RNF157, CCNI2, SPINK4, BTNL3, PTK2B, ATP6V0E2, C1QL2, SEZ6L, AOC1, NOX1, HHLA2, FKBP1B, SMIM31, ENTPD8, CALML4, AK5, FOXD4L3, KCNMB2, NAGPA, B3GALT5, ANKS4B, YWHAB, WASL, YWHAH,
KCNK4, PLPPR4, COXFA4L3, NEUROG2, TMEM253, GPR35, PLPPR5, TRHDE, MOGAT3, CASD1, PIGR, UGT2A3, IHH, BDNF, MOS, PTER, GSKIP, RFK, TBX10, ARHGAP44, LINC01804, HNF4G, GRIN2B, SACK1E, VSTM2L,
CLDN3, ATP1A3, FABP1, BEST4, EFNA2, ERC2, PLPPR2, PGM2L1, WIPF3, ETHE1, LINC02441, NAPG, CDKN2B-AS1, KRT8, PPP1R9B, GABRA5, MARVELD3, LRRTM1, LINC00974, SLC39A4, CLEC19A, CDK5, GUCA2A, PSD, LRRC8D,
CDHR5, PFN2, SYN1, JPH3, BCO1, CASP6, DEAF1, TMEM151A, CMAS, TDP2, SLC44A4, TAFA2, MAP2K4, GAL3ST2, CDK5R1, NR3C2, NEUROD2, ABRACL, REG4, ADTRP, CES2, TMIGD1, MGAT4B, CNIH3, KCNG3,
AMN, NSF, EPS15, PSRC1, PHLPP2, HTR1A, ANXA13, SH2D7, SLC17A8, FOXH1, TINAG, FRYL, APBA2, TNFRSF11A, CAMK2B, PPFIA2, LRRC31, DCAF7, APOBEC1, TSPAN1, SMIM45, PTPRH, KCTD16, SLC37A1, HSD11B2,
DLG2, LINC02000, SUB1, CDCA7, GCNT3, NXPE4, OCIAD2, MUC3A, GRIA3, SEMA5B, PRELID2, B4GALNT2, KCNA6, SATB2, ATP10B, TMEM236, SNPH, CHN1, TMEM54, PIK3R2, LINC01842, KCNJ13, PPP3R1, LINC01637, SLC1A1
